GO term: carnitine transmembrane transporter activity
Species: Arabidopsis thaliana
Database: Gene Ontology annotations
Description: Enables the transfer of carnitine across a membrane. Carnitine is a compound that participates in the transfer of acyl groups across the inner mitochondrial membrane.
Identifier: GO:0015226
Synonyms: vitamin Bt transporter activity
Parent terms: is a quaternary ammonium group transmembrane transporter activity; is a modified amino acid transmembrane transporter activity
Aspect: molecular function
Evidence codes: IDA direct assay

Genes annotated directly (1):
- OCT1 (organic cation/carnitine transporter1): enables, IDA PMID:17521409
